Organism: Canis lupus familiaris
Source: Gene Ontology annotations
Aspect: molecular function
Evidence codes: IEA electronic annotation

Genes annotated directly (1):
- ABCA1 (ATP binding cassette subfamily A member 1): enables, IEA

GO term: apolipoprotein A-I binding
Binding to apolipoprotein A-I.
Identifier: GO:0034186
Parent terms: is a apolipoprotein binding
